Organism: Danio rerio
Source: FishEnrichr library Phenotype GeneRIF Predicted zscore
Set type: genes predicted for the term from their co-expression with genes already linked to it

Genes (51):
gcgrb, pth4, bhlhe40, aicda, reep6, fgf1a, scube1, p2rx3a, cyp21a2, ghsra, olfm1b, hcrt, npas4a, lhx2b, nsfa, neurog3, ptmaa, rxfp1, bhlhe41, hsp90aa1.2, tnni1a, tcf7l2, avpr1ab, msi2b, tafazzin,
ndr2, kcnip3b, pcdh15a, zic3, nr5a1a, zic2a, dnaaf11, fgf23, stmn4, hsp70.3, ifng1r, cyp19a1a, emx3, sim1a, fgf5, tfpi2, kctd12.1, celf2, mul2, slit2, atp6ap2, pth1b, mtf1, gdnfa, hdac9b,
cxcl11.8

Gene list: neutrophil migration
